GO term: uniplex complex
Species: Aspergillus nidulans FGSC A4
Database: Gene Ontology annotations
Description: A calcium channel complex in the mitochondrial inner membrane capable of highly-selective calcium channel activity. Its components include the EF-hand-containing proteins mitochondrial calcium uptake 1 (MICU1) and MICU2, the pore-forming subunit mitochondrial calcium uniporter (MCU) and its paralog MCUb, and the MCU regulator EMRE.
Identifier: GO:1990246
Synonyms: mitochondrial uniporter complex; mitochondrial uniporter holocomplex
Parent terms: is a calcium channel complex; is a inner mitochondrial membrane protein complex
Aspect: cellular component
Evidence codes: IBA biological aspect of ancestor

Genes annotated directly (1):
- ANIA_10250 (uncharacterized protein): part of, IBA
